# paralyzed arrested elongation two fold WBPhenotype:0000053

Organism: Caenorhabditis elegans
Source: WormEnrichr library Phenotypes WormBase 2018
Set type: genes associated with a phenotype

Genes (27):
- hnd-1 (Hand transcription factor 1)
- myo-3 (Myosin-3)
- hlh-1 (Myoblast determination protein 1 homolog)
- mec-8 (RRM domain-containing protein)
- lev-11 (Levamisole resistant protein 11;Tropomyosin;Tropomyosin isoforms a/b/d/f;Tropomyosin isoforms c/e)
- pat-12 (Protein pat-12)
- pat-4 (Integrin-linked protein kinase homolog pat-4)
- ttr-6 (Transthyretin-like family protein)
- rtfo-1 (RNA polymerase-associated protein RTF1 homolog)
- unc-52 (Basement membrane proteoglycan;Basement membrane-specific heparan sulfate proteoglycan core protein;Ig-like domain-containing protein)
- unc-97 (LIM domain-containing protein unc-97)
- cpna-1 (Copine family protein 1)
- emb-9 (Collagen alpha-1(IV) chain)
- unc-112 (Protein unc-112)
- pat-11
- pat-9 (C2H2-type domain-containing protein;Zinc finger protein pat-9)
- unc-120 (Serum response factor homolog)
- pat-2 (Integrin alpha pat-2)
- vab-19 (ANK_REP_REGION domain-containing protein)
- pat-3 (Integrin beta pat-3)
- deb-1 (Vinculin)
- egl-19 (Voltage-dependent L-type calcium channel subunit alpha)
- etr-1 (RRM domain-containing protein)
- deg-1 (Degenerin deg-1)
- pat-6 (Paralyzed arrest at two-fold protein 6)
- Y73B3A.3 (pseudo)
- pat-10 (EF-hand domain-containing protein)
